# female gonad development

Organism: Mus musculus
Source: Gene Ontology annotations
Aspect: biological process
Evidence codes: IBA biological aspect of ancestor; IEA electronic annotation; IEP expression pattern; IGI genetic interaction; IMP mutant phenotype; ISO sequence orthology; ISS sequence or structural similarity

The process whose specific outcome is the progression of the female gonad over time, from its formation to the mature structure.

Genes annotated directly (33):
- Abcb1a (ATP-binding cassette, sub-family B member 1A): acts upstream of or within, IGI with Abcg2, Abcb1b PMID:28216407
- Abcb1b (ATP-binding cassette, sub-family B member 1B): acts upstream of or within, IGI with Abcg2, Abcb1a PMID:28216407
- Abcg2 (ATP binding cassette subfamily G member 2 (Junior blood group)): acts upstream of or within, IGI with Abcb1b, Abcb1a PMID:28216407
- Arid5b (AT-rich interaction domain 5B): acts upstream of or within, IMP (results in development of uterus) PMID:11483573; IMP (results in development of ovary follicle) PMID:11483573
- Atm (ataxia telangiectasia mutated): acts upstream of or within, IMP PMID:8843194
- Brca2 (breast cancer 2, early onset): acts upstream of or within, IMP PMID:9398843
- Ccdc182 (coiled-coil domain containing 182): involved in, IEP PMID:19301398
- Col9a3 (collagen, type IX, alpha 3): involved in, IEP PMID:11145610
- Csmd1 (CUB and Sushi multiple domains 1): acts upstream of or within, IMP PMID:31604923
- Cyp19a1 (cytochrome P450, family 19, subfamily a, polypeptide 1): acts upstream of or within, IMP PMID:9618522 | involved in, IBA; IEA
- Fanca (Fanconi anemia, complementation group A): acts upstream of or within, IMP (results in development of ovary) PMID:12913077
- Fancb (Fanconi anemia, complementation group B): acts upstream of or within, IMP PMID:35596251
- Foxl2 (forkhead box L2): acts upstream of or within, IGI with Smad4 PMID:24739304
- Fst (follistatin): acts upstream of or within, IMP (results in development of ovary) PMID:15162500
- Lhcgr (luteinizing hormone/choriogonadotropin receptor): acts upstream of or within, IMP PMID:11145748; IMP PMID:15951841
- Lhx8 (LIM homeobox protein 8): acts upstream of or within, IMP (results in development of ovary) PMID:16690745
- Lhx9 (LIM homeobox protein 9): acts upstream of or within, IMP PMID:10706291
- Nr2f2 (nuclear receptor subfamily 2, group F, member 2): involved in, ISS; IEA; ISO
- Nr5a1 (nuclear receptor subfamily 5, group A, member 1): involved in, ISS; IEA; ISO
- Nup107 (nucleoporin 107): involved in, IEA; ISO
- Pdgfra (platelet derived growth factor receptor, alpha polypeptide): acts upstream of or within, IGI with 2610005L07Rik PMID:19056881
- Plekha1 (pleckstrin homology domain containing A1): acts upstream of or within, IGI with Pdgfra PMID:19056881
- Qsox2 (quiescin Q6 sulfhydryl oxidase 2): involved in, IMP PMID:38504307
- Schip1 (schwannomin interacting protein 1): acts upstream of or within, IGI with Pdgfra PMID:19056881
- Serpine1 (serine (or cysteine) peptidase inhibitor, clade E, member 1): involved in, ISO
- Sfrp1 (secreted frizzled-related protein 1): acts upstream of or within, IGI with Sfrp2 (results in development of ductus deferens) PMID:19100252
- Sgpl1 (sphingosine phosphate lyase 1): acts upstream of or within, IMP PMID:19056881
- Smad4 (SMAD family member 4): acts upstream of or within, IGI with Foxl2 PMID:24739304
- Sprr2d (small proline-rich protein 2D): involved in, IEP PMID:19301398
- Tiparp (TCDD-inducible poly(ADP-ribose) polymerase): acts upstream of or within, IMP PMID:19056881
- Trp63 (transformation related protein 63): acts upstream of or within, IMP PMID:33452256
- Ubb (ubiquitin B): acts upstream of or within, IMP PMID:18070917
- Wnt4 (WNT family member 4): acts upstream of or within, IMP (results in development of ovary) PMID:15162500; IMP (results in development of ovary) PMID:19830824; IMP (results in development of ovary) PMID:20106871

Genes annotated directly: involved in, IEA (4):
Amhr2, Idh1, Inhbb, Pgr

Further genes annotated to more specific terms (92):
- Adamts1 (ADAM metallopeptidase with thrombospondin type 1 motif 1)
- Adcyap1 (adenylate cyclase activating polypeptide 1)
- Adrm1 (adhesion regulating molecule 1 26S proteasome ubiquitin receptor)
- Afp (alpha fetoprotein)
- Agt (angiotensinogen)
- Ahr (aryl-hydrocarbon receptor)
- Akap8 (A kinase anchor protein 8)
- Amh (anti-Mullerian hormone)
- Angpt1 (angiopoietin 1)
- Arrb1 (arrestin, beta 1)
- Arrb2 (arrestin, beta 2)
- Bax (BCL2-associated X protein)
- Bcas2 (BCAS2 pre-mRNA processing factor)
- Bcl2 (B cell leukemia/lymphoma 2)
- Bcl2l1 (BCL2-like 1)
- Bmp4 (bone morphogenetic protein 4)
- Bmpr1b (bone morphogenetic protein receptor, type 1B)
- Casp2 (caspase 2)
- Casp3 (caspase 3)
- Cebpb (CCAAT/enhancer binding protein beta)
- Ctnna1 (catenin alpha 1)
- Dmc1 (DNA meiotic recombinase 1)
- Dmrta1 (doublesex and mab-3 related transcription factor like family A1)
- Edn2 (endothelin 2)
- Eif2b2 (eukaryotic translation initiation factor 2B, subunit 2 beta)
- Eif2b4 (eukaryotic translation initiation factor 2B, subunit 4 delta)
- Eif2b5 (eukaryotic translation initiation factor 2B, subunit 5 epsilon)
- Ereg (epiregulin)
- Ermp1 (endoplasmic reticulum metallopeptidase 1)
- Esr1 (estrogen receptor 1 (alpha))
- Esr2 (estrogen receptor 2 (beta))
- Fance (Fanconi anemia, complementation group E)
- Fancf (Fanconi anemia, complementation group F)
- Fancg (Fanconi anemia, complementation group G)
- Fgf7 (fibroblast growth factor 7)
- Foxc1 (forkhead box C1)
- Foxo3 (forkhead box O3)
- Fshb (follicle stimulating hormone beta)
- Fshr (follicle stimulating hormone receptor)
- Fzd4 (frizzled class receptor 4)
- Gas2 (growth arrest specific 2)
- Gpr149 (G protein-coupled receptor 149)
- Grk2 (G protein-coupled receptor kinase 2)
- Hyal3 (hyaluronoglucosaminidase 3)
- Immp2l (IMP2 inner mitochondrial membrane peptidase-like (S. cerevisiae))
- Inha (inhibin alpha)
- Inhba (inhibin beta-A)
- Kdr (kinase insert domain protein receptor)
- Kit (Kit proto-oncogene receptor tyrosine kinase)
- Kitl (kit ligand)
- Lep (leptin)
- Lfng (LFNG O-fucosylpeptide 3-beta-N-acetylglucosaminyltransferase)
- Lhb (luteinizing hormone beta)
- Lsm14b (LSM family member 14B)
- Mmp14 (matrix metallopeptidase 14 (membrane-inserted))
- Mmp19 (matrix metallopeptidase 19)
- Mmp2 (matrix metallopeptidase 2)
- Msh4 (mutS homolog 4)
- Myh9 (myosin, heavy polypeptide 9, non-muscle)
- Nefh (neurofilament, heavy polypeptide)
- Nobox (NOBOX oogenesis homeobox)
- Nos3 (nitric oxide synthase 3, endothelial cell)
- Notch1 (notch 1)
- Nppc (natriuretic peptide type C)
- Npr2 (natriuretic peptide receptor 2)
- Nr5a2 (nuclear receptor subfamily 5, group A, member 2)
- Nrip1 (nuclear receptor interacting protein 1)
- Oas1d (2'-5' oligoadenylate synthetase 1D)
- Pcyt1b (phosphate cytidylyltransferase 1, choline, beta isoform)
- Pde4d (phosphodiesterase 4D, cAMP specific)
- Phb1 (prohibitin 1)
- Pla2g4a (phospholipase A2, group IVA (cytosolic, calcium-dependent))
- Ptprn (protein tyrosine phosphatase receptor type N)
- Ptx3 (pentraxin related gene)
- Scaper (S phase cyclin A-associated protein in the ER)
- Sirt1 (sirtuin 1)
- Slit2 (slit guidance ligand 2)
- Slit3 (slit guidance ligand 3)
- Sod1 (superoxide dismutase 1, soluble)
- Sohlh1 (spermatogenesis and oogenesis specific basic helix-loop-helix 1)
- Sohlh2 (spermatogenesis and oogenesis specific basic helix-loop-helix 2)
- Spo11 (SPO11 initiator of meiotic double stranded breaks)
- Src (src proto-oncogene, non-receptor tyrosine kinase)
- Stat5a (signal transducer and activator of transcription 5A)
- Stat5b (signal transducer and activator of transcription 5B)
- Taf4 (TATA-box binding protein associated factor 4)
- Tnfaip6 (tumor necrosis factor alpha induced protein 6)
- Ube3a (ubiquitin protein ligase E3A)
- Vegfa (vascular endothelial growth factor A)
- Vgf (VGF nerve growth factor inducible)
- Zfp830 (zinc finger protein 830)
- Zfx (zinc finger protein X-linked)

Identifier: GO:0008585
Parent terms: is a gonad development; part of development of primary female sexual characteristics
Child terms with annotated genes: ovarian follicle development (77); ovulation from ovarian follicle (15); ovarian follicle atresia (3); luteinization (11); luteolysis (6); female gonad morphogenesis (1)
